Organism: Homo sapiens
Source: Harmonizome dataset HPO Gene-Disease Associations
Set type: phenotype
Association: gene-phenotype associations by mapping disease genes to disease phenotypes
Measurement: association by data aggregation

Genes (170):
ACTG2, ALPL, AQP2, ARVCF, ASCL1, ATRX, AVPR2, BAZ1B, BDNF, BIRC3, BMPR1A, BRAF, BRCA1, CASR, CAVIN1, CD96, CDKL5, CHRM3, CHST14, CISD2, CLIP2, COL7A1, COMT, CPOX, CREBBP,
DDC, DDHD2, DDOST, DES, DHCR7, DUOX2, DUOXA2, ECE1, EDN3, EDNRB, ELN, ELP1, EPCAM, FGFR1, FLII, FLNA, FOXE1, FOXG1, FOXP1, FTL, GABRD, GDNF, GJC2, GP1BB, GTF2I,
GTF2IRD1, HESX1, HIRA, HMBS, HPSE2, IGHMBP2, IYD, KCNAB2, KCNJ1, KIT, KMT2A, KRAS, KRT14, KRT5, L1CAM, LHX3, LHX4, LIMK1, LMNB1, LRIG2, LRRFIP2, MAGEL2, MALT1, MBD5, MECP2,
MED12, MEFV, MLH1, MLH3, MLYCD, MMP1, MNX1, MSH2, MSH6, MT-CO1, MT-CO2, MT-CO3, MT-ND1, MT-ND4, MT-ND5, MT-ND6, MT-TE, MT-TF, MT-TH, MT-TK, MT-TL1, MT-TQ, MT-TS1, MT-TS2, MT-TW,
NALCN, NKX2-1, NKX2-5, NRTN, NRXN1, OCRL, OTX2, PAX8, PCCA, PCCB, PDGFRA, PHOX2B, PIGV, PIK3CA, PMS1, PMS2, POLG, POLG2, POU1F1, PPOX, PRDM16, PRNP, PROKR2, PROP1, RAI1,
RET, RFC2, SALL1, SCN10A, SCN11A, SCN9A, SCNN1B, SCNN1G, SDHA, SDHB, SDHC, SIX3, SKI, SLC12A1, SLC26A4, SLC5A5, SLC6A3, SLC6A8, SMPD1, SOX10, SOX2, SOX3, SRCAP, TBL2, TBX1,
TCF4, TG, TGFBR2, THRA, THRB, TNFRSF1A, TNXB, TPO, TRH, TRHR, TSHB, TSHR, TTR, TYMP, UBE3A, UBE3B, UFD1, VANGL1, WFS1, ZEB2

Gene set: constipation
Link: http://compbio.charite.de/hpoweb/showterm?id=HP:0002019
